Gene set: Leaf_vein
Species: Homo sapiens
Database: Enrichr library Jensen TISSUES
Set type: genes or proteins expressed in a tissue or cell type
Resource: http://tissues.jensenlab.org/

Genes (10):
PSMD13 OTOR TARS2 VPS52 DKKL1 EDF1 PPCS CUTC NALF2 GMPPB
